Relations of Homo sapiens YIPF5 in MSigDB transcription factor motif sets, through Pathway Commons

YIPF5 has its expression controlled by ELK1; NRF1; RFX1; SP1; XBP1.